SUMO3 (Homo sapiens): relations recorded in curated interaction databases

SUMO3 interacts with ACTN2 (BioGRID) [PMID 35271311]; ALDOB (BioGRID) [PMID 26344197]; ALPP (IntAct) [PMID 17000644]; ANXA7 (IntAct/BioGRID) [PMID 21900206]; ARC (BioGRID) [PMID 28553222]; ARHGDIA (BioGRID) [PMID 26344197]; ARID1B (IntAct) [PMID 17000644]; ASCC3 (IntAct) [PMID 17000644]; ATXN1 (IntAct) [PMID 32814053]; ATXN2 (IntAct) [PMID 17000644, 32814053]; ATXN2L (IntAct) [PMID 17000644]; ATXN7 (BioGRID) [PMID 30559154]; BCAR1 (BioGRID) [PMID 33001583]; BEND3 (IntAct) [PMID 17000644]; BLM (HPRD) [PMID 16620772]; BRD4 (BioGRID) [PMID 32416067]; CARM1 (BioGRID) [PMID 33961781]; CAV1 (IntAct/BioGRID) [PMID 31980649]; CBX4 (IntAct) [PMID 20098713]; CCNE2 (HPRD) [PMID 16620772]; CDKN1A (IntAct/BioGRID) [PMID 21900206]; CEBPA (HPRD) [PMID 12511558]; CHAF1A (BioGRID) [PMID 19919826]; CHD8 (IntAct) [PMID 17000644]; CLK3 (IntAct) [PMID 17000644].
SUMO3 interacts with COPS5 (IntAct) [PMID 35914814]; CUL3 (HPRD) [PMID 16620772]; DAXX (BioGRID) [PMID 21474068]; DDB2 (IntAct) [PMID 17000644]; DHX30 (IntAct) [PMID 17000644]; DRAP1 (BioGRID) [PMID 22863883]; DYNLT1 (BioGRID) [PMID 26344197]; ECHS1 (BioGRID) [PMID 26344197]; EGLN3 (BioGRID) [PMID 25380826]; ENO1 (BioGRID) [PMID 22658674]; ENO2 (BioGRID) [PMID 26344197]; EP300 (IntAct) [PMID 19680224]; ESR2 (BioGRID) [PMID 29509190]; ESRRA (IntAct) [PMID 18063693]; ESRRG (IntAct) [PMID 18063693]; EWSR1 (BioGRID) [PMID 24999758]; FAM221A (IntAct/BioGRID) [PMID 32296183]; FAM98A (IntAct) [PMID 17000644]; FKBP2 (BioGRID) [PMID 26344197]; FOS (HPRD) [PMID 16055710]; H2BC21 (IntAct) [PMID 17000644]; H3C1 (BioGRID) [PMID 36089195]; H3C10 (BioGRID) [PMID 36089195]; H3C11 (BioGRID) [PMID 36089195]; H3C12 (BioGRID) [PMID 36089195].
SUMO3 interacts with H3C2 (BioGRID) [PMID 36089195]; H3C3 (BioGRID) [PMID 36089195]; H3C4 (BioGRID) [PMID 36089195]; H3C6 (BioGRID) [PMID 36089195]; H3C7 (BioGRID) [PMID 36089195]; H3C8 (BioGRID) [PMID 36089195]; H4C1 (BioGRID) [PMID 30804502]; H4C11 (BioGRID) [PMID 30804502]; H4C12 (BioGRID) [PMID 30804502]; H4C13 (BioGRID) [PMID 30804502]; H4C14 (BioGRID) [PMID 30804502]; H4C15 (BioGRID) [PMID 30804502]; H4C16 (BioGRID) [PMID 30804502]; H4C2 (BioGRID) [PMID 30804502]; H4C3 (BioGRID) [PMID 30804502]; H4C4 (BioGRID) [PMID 30804502]; H4C5 (BioGRID) [PMID 30804502]; H4C6 (BioGRID) [PMID 30804502]; H4C8 (BioGRID) [PMID 30804502]; H4C9 (BioGRID) [PMID 30804502]; HELZ (IntAct) [PMID 17000644]; HIF1A (IntAct) [PMID 19680224]; HIPK1 (IntAct) [PMID 35914814]; HIPK2 (BioGRID) [PMID 21145359]; HOMEZ (BioGRID) [PMID 32296183].
SUMO3 interacts with HSF1 (HPRD) [PMID 15576338]; HSF2 (HPRD) [PMID 16428449]; HTT (IntAct) [PMID 32814053]; INPPL1 (BioGRID) [PMID 33961781]; IRF7 (BioGRID) [PMID 24267727]; ISYNA1 (BioGRID) [PMID 26344197]; ITFG1 (BioGRID) [PMID 25437307]; JUN (HPRD) [PMID 16620772]; KALRN (HPRD) [PMID 16620772]; KCNA5 (IntAct/DIP) [PMID 17261810]; LRPAP1 (IntAct) [PMID 17000644]; MAPKAPK3 (IntAct/BioGRID) [PMID 21900206]; MAPRE1 (BioGRID) [PMID 26344197]; MCAT (IntAct) [PMID 17000644]; MEIS1 (IntAct) [PMID 17000644]; MORC3 (IntAct) [PMID 35914814]; MOV10 (BioGRID) [PMID 22658674]; MTAP (BioGRID) [PMID 26344197]; NCOR2 (IntAct) [PMID 17000644]; NEDD8 (IntAct) [PMID 18274552]; NPM1 (IntAct/DIP) [PMID 17535915]; NR2C2 (BioGRID) [PMID 30463901]; NUFIP2 (IntAct) [PMID 17000644]; NXF1 (BioGRID) [PMID 22658674]; OGDH (IntAct) [PMID 17000644].
SUMO3 interacts with OTUB2 (BioGRID) [PMID 30472188]; PAX6 (IntAct) [PMID 35914814]; PBXIP1 (IntAct) [PMID 17000644]; PCGF2 (IntAct) [PMID 35914814]; PFDN1 (IntAct/BioGRID) [PMID 21900206]; PFKM (BioGRID) [PMID 26344197]; PGD (BioGRID) [PMID 26344197]; PIAS1 (IntAct/BioGRID) [PMID 16524884, 35914814]; PIAS2 (IntAct/BioGRID) [PMID 16524884, 27374333, 35914814]; PIAS3 (BioGRID) [PMID 16524884]; PIAS4 (BIND/IntAct/HPRD) [PMID 15383276]; PLEKHA4 (BioGRID) [PMID 31091453]; PLPBP (BioGRID) [PMID 26344197]; PML (BIND/IntAct/BioGRID/HPRD) [PMID 15576338, 15940266, 17000644, 21779164, 34795231]; RAD23A (BioGRID) [PMID 26344197]; RAD23B (BioGRID) [PMID 26344197]; RAD54L2 (IntAct) [PMID 35914814]; RAF1 (BioGRID) [PMID 36244648]; RAN (BioGRID) [PMID 35271311]; RANBP1 (BioGRID) [PMID 35271311]; RANGAP1 (IntAct/HPRD) [PMID 16620772, 17000644]; RBM33 (IntAct) [PMID 17000644]; RLF (IntAct) [PMID 17000644]; RNF111 (BioGRID) [PMID 23530056]; RNF123 (BioGRID) [PMID 29676528].
SUMO3 interacts with RNF168 (BioGRID) [PMID 26675234]; RNF4 (BioGRID) [PMID 29180619, 32521226]; RNF8 (BioGRID) [PMID 28983621]; RPS27A (IntAct/DIP) [PMID 21857666]; SAE1 (IntAct/BioGRID/HPRD) [PMID 12924945, 17353931, 26344197, 35271311]; SART1 (IntAct) [PMID 17000644]; SEC23A (BioGRID) [PMID 26344197]; SEC23B (BioGRID) [PMID 26344197]; SENP1 (BIND/IntAct/BioGRID) [PMID 16553580, 16608850, 22878415]; SENP2 (IntAct/DIP/BioGRID/HPRD) [PMID 11997515, 12192048, 17099700, 25416956, 25944111, 33961781]; SENP5 (BioGRID) [PMID 16608850]; SLX4 (BioGRID) [PMID 25533188]; SMN1 (IntAct/BioGRID) [PMID 21900206]; SMN2 (IntAct/BioGRID) [PMID 21900206]; SNRNP70 (IntAct) [PMID 35914814]; SOX10 (HPRD) [PMID 16494873]; SOX6 (HPRD) [PMID 16442531]; SP100 (IntAct/BioGRID) [PMID 16524884, 17000644]; STIP1 (BioGRID) [PMID 26344197]; STOM (IntAct) [PMID 17000644]; SUMO2 (BioGRID/HPRD) [PMID 11889051, 33961781]; SYDE2 (IntAct/BioGRID) [PMID 32203420]; TAGLN2 (BioGRID) [PMID 26344197]; TAGLN3 (BioGRID) [PMID 26344197]; TDG (BioGRID/HPRD) [PMID 11889051, 16620772].
SUMO3 interacts with TDP2 (IntAct/BioGRID) [PMID 16524884, 35914814]; TK1 (IntAct/BioGRID) [PMID 21900206]; TOP2A (BIND) [PMID 16553580]; TP53 (BioGRID) [PMID 32807901]; TP53BP2 (HPRD) [PMID 16620772]; TSR1 (IntAct) [PMID 17000644]; TTR (IntAct/BioGRID) [PMID 21900206]; UBA2 (BioGRID/HPRD) [PMID 12924945, 16620772]; UBA52 (IntAct/DIP) [PMID 21857666]; UBB (IntAct/DIP) [PMID 21857666]; UBC (IntAct/DIP/BioGRID) [PMID 21857666, 24637324]; UBE2I (IntAct/BioGRID/HPRD) [PMID 11451954, 12924945, 16524884, 16620772, 17353931, 21949651 and 3 more]; UBE2M (BioGRID) [PMID 28581483]; UBE3A (IntAct/BioGRID) [PMID 21900206]; UCHL3 (BioGRID) [PMID 26344197]; UFD1 (BioGRID) [PMID 26344197]; UPF2 (BioGRID) [PMID 15231747]; USP25 (IntAct/BioGRID) [PMID 18538659, 35914814]; USPL1 (IntAct/BioGRID) [PMID 22878415, 25416956, 35914814]; VIM (IntAct/BioGRID/HPRD) [PMID 16169070]; WWTR1 (BioGRID) [PMID 30472188]; XPO1 (BioGRID) [PMID 35271311]; YAP1 (BioGRID) [PMID 30472188]; ZBTB33 (IntAct/BioGRID) [PMID 32296183]; ZBTB39 (IntAct/BioGRID) [PMID 32296183].
SUMO3 interacts with ZCCHC12 (IntAct/BioGRID) [PMID 32296183, 35914814]; ZMYM2 (IntAct) [PMID 35914814]; ZNF106 (IntAct) [PMID 17000644]; ZNF451 (IntAct) [PMID 35914814]; ZNF496 (IntAct/BioGRID) [PMID 32296183].